Organism: Homo sapiens
Source: Alliance of Genome Resources disease annotations
Evidence codes: IAGP association of genotype and phenotype; IEA electronic annotation

Associated genes (3):
- LYSET (lysosomal enzyme trafficking factor): implicated via orthology, IEA based on lyset (Dre)
- NEU1 (neuraminidase 1): implicated, IAGP
- GNPTAB (N-acetylglucosamine-1-phosphate transferase subunits alpha and beta): implicated via orthology, IEA based on gnptab (Dre)

Further genes annotated to more specific terms (7):
MCOLN2, CDC42, GNPTG, MYO5A, MCOLN3, MYO5B, MCOLN1

Disease: mucolipidosis
A lipid storage disease that is characterized by increased storage of carbohydrates and lipids.
Identifier: DOID:0080488
Synonyms: mucolipidoses
Parent terms: is a lipid storage disease
Child terms with annotated genes: mucolipidosis II alpha/beta (1); mucolipidosis III alpha/beta (1); mucolipidosis type IV (3); mucolipidosis III gamma (1); glycoproteinosis (9)
